Organism: Xenopus tropicalis
Source: Gene Ontology annotations
Aspect: biological process
Evidence codes: IBA biological aspect of ancestor

Genes annotated directly (1):
- tmem164 (transmembrane protein 164): involved in, IBA

GO term: positive regulation of ferroptosis
Any process that activates or increases the frequency, rate or extent of ferroptosis.
Identifier: GO:0160020
Parent terms: is a positive regulation of programmed cell death; is a regulation of ferroptosis
Regulates: positively regulates ferroptosis
